# ZNF589 (zinc finger protein 589)

Organism: Homo sapiens
Source: TransmiR v3, ChIP-seq

Level 1: binding at a predicted promoter (21):
- hsa-mir-12136
- hsa-mir-144
- hsa-mir-3679
- hsa-mir-3940
- hsa-mir-3978
- hsa-mir-451a
- hsa-mir-4732
- hsa-mir-4746
- hsa-mir-4750
- hsa-mir-4761
- hsa-mir-4773-2
- hsa-mir-570
- hsa-mir-6504
- hsa-mir-652
- hsa-mir-6741
- hsa-mir-6802
- hsa-mir-6803
- hsa-mir-6804
- hsa-mir-6859-1
- hsa-mir-7-3
- hsa-mir-7854

Level 2: binding at a promoter supported by high-throughput data (16):
hsa-mir-1236, hsa-mir-1254-1, hsa-mir-1306, hsa-mir-151a, hsa-mir-1914, hsa-mir-301a, hsa-mir-340, hsa-mir-3618, hsa-mir-3680-1, hsa-mir-4485, hsa-mir-454, hsa-mir-4738, hsa-mir-6070, hsa-mir-647, hsa-mir-6816, hsa-mir-6846
